microRNA set: TSTA3
Species: Homo sapiens
Database: miEAA, NPInter mature

microRNAs (4):
hsa-miR-188-3p, hsa-miR-223-3p, hsa-miR-6866-3p, hsa-miR-877-3p
